negative regulation of T-helper 17 cell differentiation
Rattus norvegicus, Gene Ontology annotations

Any process that stops, prevents or reduces the frequency, rate or extent of T-helper 17 cell differentiation.

Identifier: GO:2000320
Parent terms: is a negative regulation of immune effector process; is a negative regulation of T-helper cell differentiation; is a negative regulation of T-helper 17 type immune response; is a regulation of T-helper 17 cell differentiation
Regulates: negatively regulates T-helper 17 cell differentiation
Child terms with annotated genes: negative regulation of T-helper 17 cell lineage commitment (7)
Aspect: biological process
Evidence codes: IDA direct assay; IEA electronic annotation; ISO sequence orthology; ISS sequence or structural similarity

Genes annotated directly (7):
- Il2 (interleukin 2): involved in, ISO
- Il4 (interleukin 4): acts upstream of or within, ISO
- Zbtb7b (zinc finger and BTB domain containing 7B): acts upstream of or within, ISO
- Zc3h12a (zinc finger CCCH type containing 12A): involved in, ISS; IEA; ISO
- Smad7 (SMAD family member 7): involved in, ISO
- Pf4 (platelet factor 4): involved in, IDA PMID:24986443
- Foxp3 (forkhead box P3): involved in, ISO

Genes annotated directly: involved in, IEA; ISO (4):
Rc3h2, Ascl2, Rc3h1, Tbx21

Further genes annotated to more specific terms (6):
- Cd69 (Cd69 molecule)
- Jak3 (Janus kinase 3)
- Lgals1 (galectin 1)
- Loxl3 (lysyl oxidase-like 3)
- Stat5a (signal transducer and activator of transcription 5A)
- Tnfsf18 (TNF superfamily member 18)
